LRRC15
Homo sapiens, Harmonizome dataset Pathway Commons Protein-Protein Interactions

leucine rich repeat containing 15.  (NCBI Entrez Gene Database, 131578)

Link: http://www.ncbi.nlm.nih.gov/gene/131578
Set type: interacting protein
Association: protein-protein associations from low-throughput or high-throughput protein-protein interaction data
Measurement: association by data aggregation

Genes (483):
NAP1L1, XRCC6, KRT16, SYNCRIP, HNRNPDL, TSR2, DNAJA1, SERPINH1, AGO2, SEC24C, GFAP, GM2A, RPL7A, PEBP1, RPL10A, NOM1, NUP210, NCBP1, TMEM160, RPL13A, PWP1, LGALS3BP, YWHAZ, KRT2, HSD17B10,
U2AF2, PSPC1, SNRPF, HSPA8, TNRC6B, KRT6C, DDX3X, G3BP2, DDX1, RPL11, HNRNPA2B1, MYBBP1A, HSP90AB1, RBMXL2, HNRNPH2, KHDRBS2, PHB1, CCT7, HSP90AA2P, RBM4B, KRT75, PRPF31, CSTA, SRSF3, RPS9,
RPL23A, SNRPG, FUS, MOV10, ATG16L1, RCN2, RBBP4, PLRG1, CANX, HACD3, RPL10, ATP6V1G2, GYS2, RPL13, DHX9, SPTBN1, G3BP1, RPS5, AGL, DOK7, TOP1, DOK1, EBNA1BP2, HNRNPUL1, ATG3,
ALDH3A2, TCP1, HNRNPAB, HADHB, RPS18, CKB, LSM2, CARM1, HNRNPH3, YWHAE, KRT6B, H4C6, GAPDH, USP15, HSPH1, NEK9, PRPF6, STBD1, IMPDH2, GTF3C3, C1QBP, DDX24, TUBA1C, PCMT1, PKM,
H2AC4, RSL1D1, TXN, FLCN, ALDOA, RPS16, LANCL1, KRT10, RANBP6, CALR, RPL22, RPL12, RNF40, TUFM, RO60, PACS1, CSTF1, ARG1, RPL3, CAD, KRT34, EFTUD2, KRT85, MAP1B, RPS3,
PURA, VSIG8, HSPE1, IGF2BP3, MYH4, TGM3, RBM34, HNRNPK, TMC1, SMARCC1, GMPPA, PRKCI, UBA52, RPL19, WDFY3, ACAT1, ZNF638, TBC1D15, KARS1, RPL4, DSG1, PABPC4, PFN2, NAP1L4, RPF2,
RPS19, RPS20, TUBB4B, KRT82, MIF, MTDH, LSM4, TRIM21, IPO5, EPRS1, HSPA7, RPS6, NAA38, SNRNP200, RPS7, DYNC1LI1, RPL35A, TIAL1, DNAJC10, DHX30, TUT1, KRT31, TUBB, SDHA, DGAT2L7P,
LGALS7B, SRSF5, GRWD1, U2AF1, RPS2, LIN7A, H1-2, WDR5, IRGQ, PKP1, STRBP, WDR82, RCBTB1, NUDT21, RPS10, TAF15, CTSA, EEF1A2, RPL24, SMC1A, EWSR1, GYG1, AAK1, TBC1D2B, SMARCB1,
POLR2E, EIF4A1, ALYREF, JUP, PRPH, FNIP1, RPL10L, PRPF4, ADSL, SFPQ, HNRNPU, NBR1, PYGL, BCL2L2-PABPN1, PRDX4, PDIA6, TIA1, RANBP2, ELAVL1, PABPC1, RPS24, SNRPD3, KRT33B, RFC2, ATG4B,
ATP5F1A, RRP1, SSBP1, CALML3, KRT1, GPC6, RPS15A, LSM6, HSP90B1, SRSF10, EEF1B2, PGAM2, SERPINB3, PRDX2, THOC6, HSPA9, ILF2, TTBK2, CCT2, PABPN1, SEC23A, AZGP1, TUBB1, SMARCA4, MARS1,
MTPN, KRT5, PRPF19, HNRNPA1, RB1CC1, ACTBL2, KEAP1, YAE1, RPS23, RPS4X, KHSRP, GSTP1, UBA5, CKAP4, GTPBP4, SMARCC2, RPL36, RAE1, IGF2BP1, RPL21, PUF60, HADHA, PRPF3, TARDBP, RPL31,
WDR77, MYH2, ATG7, RAB11FIP5, GUCY2F, RTCB, EEF1G, HSPD1, KRT24, RPLP2, HNRNPH1, TRA2A, EIF2AK2, RPS13, NOC3L, RPL28, RPL23, TRAP1, RPS17, H2BC13, KRT9, CPSF6, RPL8, HSPA5, FTO,
XRCC5, SSB, CDC5L, RPTN, KRT14, CLTCL1, GABARAPL2, CDSN, RPL27, ACTA2, ANKFY1, HNRNPA0, LYAR, PRKDC, SLC25A5, H1-10, SLC25A3, DAP3, FAU, XRN2, PFN1, ACTB, SELENBP1, DDX5, PHGDH,
RPLP0, DSP, DDX17, TFG, SNRNP27, PPP2R1A, NPM1, VIM, SRSF11, RPLP1, NEDD4, YBX1, NOP2, PPIA, NUCLEOLIN, MATR3, PPP3CB, DSG4, HNRNPR, HSPA4, PRDX3, PRDX6, HNRNPL, HYOU1, LUC7L2,
TUBA4A, SNRNP70, KRT78, C18orf32, GPC4, CCT6A, DHX36, PAIP2, HSPA6, TRIM45, RPL34, YBX3, RPL6, RFC1, RFC4, MEPCE, SNRPB, RPL5, UNC80, CHTOP, HSPA1L, NUP88, GABARAP, SRSF1, DNAAF4,
AAMP, DAZAP1, RBM28, DHX15, PDXK, PDIA3, SRSF4, HNRNPM, SNRPD2, KYAT3, RPL18, SEC23B, LARP1, AGO1, GYS1, NUDT1, ATP5F1B, PDCD6, EEF1A1, HNRNPC, SNRPE, TRIM28, EEF2, PRMT1, PAICS,
HNRNPF, MCCC2, ENO2, DUT, PLOD3, SNRPC, DLST, WDR62, TGM1, NIPSNAP1, PSMD11, S100A9, HSPA4L, FLG2, ILF3, HNRNPD, KRT35, SF3B4, CUL3, SRSF2, RPS8, KRT80, RPS25, KRT76, HNRNPA3,
ANK2, P4HB, HSPB1, RPL30, NIPSNAP2, CLTC, WBP2, FTSJ3, KRT6A, DPF2, KRT3, SNRPD1, GPI, CTPS1, PRPF38B, PPIH, PLOD1, SNRPA, CCT3, CAPZB, PHB2, MPP2, KRT77, EXOSC3, ENO1,
DDX21, SPTAN1, STIP1, KRT13, RTRAF, MDH2, AHSA1, RPL15, ALB, PRDX1, RPL14, RPL7, RPS11, PPP1CC, TSLIG3A, TUT4, SQSTM1, H2BC21, SRSF7, NCOA7, NFKB1, SSR4, GARS1, HSPA1B, PTBP1,
KRT71, RBM39, KRT81, PRKAA1, STRAP, SERBP1, HSP90AA1, FABP4
